brachyphalangia
Mus musculus (genes given as human orthologs), Harmonizome dataset MPO Gene-Phenotype Associations

Link: http://www.informatics.jax.org/searches/Phat.cgi?id=MP:0002543
Set type: phenotype
Association: gene-phenotype associations from phenotyping studies of knockout mice
Measurement: association by various assays depending on phenotype

Genes (16):
EVX2, ZBTB16, GDF5, RSPO2, BMPR1B, SHH, FBN1, ROR2, SFN, HOXD12, LMBR1, GAS1, GLI3, IHH, HOXD13, ZEB1
